Compound: acumapimod
Species: Homo sapiens
Database: Probes & Drugs

Targets (4):
- MAPK11 (mitogen-activated protein kinase 11): inhibitor
- MAPK12 (mitogen-activated protein kinase 12): inhibitor
- MAPK13 (mitogen-activated protein kinase 13): inhibitor
- MAPK14 (mitogen-activated protein kinase 14): inhibitor; biochemical pActivity 6.0; drug target
